# Recurrent meningitis

Organism: Homo sapiens
Source: Human Phenotype Ontology gene annotations

An increased susceptibility to meningitis as manifested by a medical history of recurrent episodes of meningitis.

Genes with this phenotype in their diseases (3):
- WAS (WASP actin nucleation promoting factor): Wiskott-Aldrich syndrome (OMIM:301000, 3/154)
- MYD88 (MYD88 innate immune signal transduction adaptor): pyogenic bacterial infections due to MyD88 deficiency (OMIM:612260, 5/9)
- CFI (complement factor I): complement factor I deficiency (OMIM:610984, 1/3)

Further genes annotated to more specific terms (3):
C1QC, IKBKG, IL2RG

Identifier: HP:0006946
Parent terms: is a Unusual CNS infection
Child terms with annotated genes: Recurrent bacterial meningitis (3)
